antigen processing and presentation, exogenous lipid antigen via MHC class Ib
Mus musculus, Gene Ontology annotations

The process in which an antigen-presenting cell expresses lipid antigen of exogenous origin in association with an MHC class Ib protein complex on its cell surface. Class Ib here refers to non-classical class I molecules, such as those of the CD1 family.

Identifier: GO:0048007
Synonyms: antigen presentation, exogenous peptide antigen; exogenous lipid antigen processing and presentation via MHC class Ib
Parent terms: is a antigen processing and presentation of exogenous antigen; is a antigen processing and presentation of lipid antigen via MHC class Ib
Aspect: biological process
Evidence codes: IBA biological aspect of ancestor; IDA direct assay; IMP mutant phenotype

Genes annotated directly (3):
- Cd1d1 (CD1d1 antigen): acts upstream of or within, IDA PMID:14557411 | involved in, IBA
- Ap3b1 (adaptor-related protein complex 3, beta 1 subunit): acts upstream of or within, IMP PMID:14557411
- Ap3d1 (adaptor-related protein complex 3, delta 1 subunit): acts upstream of or within, IMP PMID:14557411
